5-QUINOXALIN-6-YLMETHYLENE-THIAZOLIDINE-2,4-DIONE
Homo sapiens, DGIdb

Targets (5):
- PIK3CB (phosphatidylinositol-4,5-bisphosphate 3-kinase catalytic subunit beta): inhibitor; GuideToPharmacology
- PIK3CD (phosphatidylinositol-4,5-bisphosphate 3-kinase catalytic subunit delta): inhibitor; GuideToPharmacology
- PIK3CA (phosphatidylinositol-4,5-bisphosphate 3-kinase catalytic subunit alpha): inhibitor; GuideToPharmacology
- MTOR (mechanistic target of rapamycin kinase): DTC
- PIK3CG (phosphatidylinositol-4,5-bisphosphate 3-kinase catalytic subunit gamma): inhibitor; GuideToPharmacology
